TM9SF2
Homo sapiens, miEAA, miRTarBase mature

microRNAs (9):
hsa-miR-15a-5p, hsa-miR-15b-3p, hsa-miR-15b-5p, hsa-miR-16-5p, hsa-miR-195-5p, hsa-miR-205-5p, hsa-miR-4793-5p, hsa-miR-5196-3p, hsa-miR-615-3p
